Set: BIOCARTA_HSWI_SNF_PATHWAY
Species: Mus musculus
Database: MSigDB 2026.2.Mm, BioCarta pathways
Description: Chromatin Remodeling by hSWI/SNF ATP-dependent Complexes

Members (11):
Actb, Arid1a, Gm4750, Nf1, Nr3c1, Smarca4, Smarcb1, Smarcc1, Smarcd1, Smarce1, Tbp
